# Signaling by ERBB2 KD Mutants

Organism: Homo sapiens
Source: Harmonizome dataset Reactome Pathways 2024
Set type: pathway
Association: protein-pathway associations from curated pathways
Measurement: association by literature curation

Genes (25):
BTC CDC37 EGF EGFR ERBB2 ERBB3 ERBB4 ERBIN EREG GAB1 GRB2 HBEGF HRAS HSP90AA1 KRAS NRAS NRG1 NRG2 NRG3 NRG4 PIK3CA PIK3R1 PLCG1 SHC1 SOS1

Link: https://reactome.org/PathwayBrowser/#/R-HSA-9664565
